Organism: Drosophila melanogaster
Source: Gene Ontology annotations
Aspect: biological process
Evidence codes: IBA biological aspect of ancestor; IDA direct assay; ISS sequence or structural similarity

Genes annotated directly (5):
- CDase (Ceramidase): involved in, IBA
- bgm (bubblegum): involved in, IBA
- Baldspot (baldspot): involved in, ISS PMID:17666430
- hll (heimdall): involved in, IBA
- Elo68alpha (Elongase 68alpha): involved in, IDA PMID:15975553

GO term: long-chain fatty acid biosynthetic process
The chemical reactions and pathways resulting in the formation of a long-chain fatty acid. A long-chain fatty acid has an aliphatic tail containing 13 to 22 carbons.
Identifier: GO:0042759
Synonyms: long-chain fatty acid anabolism; long-chain fatty acid biosynthesis; long-chain fatty acid formation; long-chain fatty acid synthesis
Parent terms: is a long-chain fatty acid metabolic process; is a fatty acid biosynthetic process
